Organism: Rattus norvegicus
Source: Gene Ontology annotations
Aspect: cellular component
Evidence codes: IBA biological aspect of ancestor; IDA direct assay; IEA electronic annotation; ISO sequence orthology; ISS sequence or structural similarity

Genes annotated directly (3):
- Ddx6 (DEAD-box helicase 6): located in, IDA PMID:24141902
- Septin12 (septin 12): located in, ISS; IEA; ISO
- Septin4 (septin 4): is active in, IBA | located in, ISO

Genes annotated directly: located in, IEA; ISO (4):
- Adgb (androglobin)
- Dnhd1 (dynein heavy chain domain 1)
- Septin6 (septin 6)
- Slc26a8 (solute carrier family 26 member 8)

Genes annotated directly: located in, ISO (7):
- Cby3 (chibby family member 3)
- Cibar1 (CBY1 interacting BAR domain containing 1)
- Dnah7 (dynein, axonemal, heavy chain 7)
- Septin10 (septin 10)
- Septin2 (septin 2)
- Septin7 (septin 7)
- Sowahc (sosondowah ankyrin repeat domain family member C)

GO term: sperm annulus
The ring-like, filamentous structure located at the distal end of the midpiece of the sperm flagellum; the annulus is thought to form a diffusion barrier between the midpiece and the principal piece and serve as a stabilizing structure for tail rigidity.
Identifier: GO:0097227
Parent terms: is a cellular anatomical structure; part of sperm flagellum
